abnormal hematopoietic system physiology
Mus musculus, Mouse Genome Informatics, Mammalian Phenotype annotations of single-gene genotypes

any functional anomaly of the fluid and/or its suspended elements that circulate(s) through the heart, arteries, capillaries, and veins

Identifier: MP:0001545
Synonyms: abnormal haematopoietic system physiology; abnormal haemopoietic system physiology; abnormal hemopoietic system physiology; blood defects; blood physiology abnormalities
Parent terms: is a hematopoietic system phenotype
Child terms with annotated genes: abnormal thymus physiology (85); abnormal bone marrow cell physiology (41); abnormal splenocyte physiology (64); abnormal hematopoietic stem cell physiology (45); abnormal blood cell physiology (1532)
Further genes annotated only to more specific terms: 1595

Genes whose perturbation gives this phenotype (25):
- Ang (angiogenin, ribonuclease, RNase A family, 5): Ang<tm1Dats>/Ang<tm1Dats> PMID:27518564
- Anxa2 (annexin A2): Anxa2<tm1Kah>/Anxa2<tm1Kah> PMID:14702107
- Arid1a (AT-rich interaction domain 1A): Arid1a<tm1.1Gusa>/Arid1a<tm1.1Gusa> PMID:20522713
- C8b (complement component 8, beta polypeptide): C8b<0>/C8b<0> PMID:1995474
- Cebpa (CCAAT/enhancer binding protein alpha): Cebpa<tm1.1(Cebpb)Ylee>/Cebpa<tm1.1(Cebpb)Ylee> PMID:10982846
- Cxcl12 (C-X-C motif chemokine ligand 12): Cxcl12<tm3.1(HBEGF/EGFP)Tng>/Cxcl12<+> PMID:20850355
- Dkc1 (dyskeratosis congenita 1, dyskerin): Dkc1<tm1Ppp>/Dkc1<+> PMID:12522253
- Dusp16 (dual specificity phosphatase 16): Dusp16<Gt(AE0704)Wtsi>/Dusp16<Gt(AE0704)Wtsi> PMID:24311790
- Faap20 (Fanconi anemia core complex associated protein 20): Faap20<tm1(KOMP)Mbp>/Faap20<tm1(KOMP)Mbp> PMID:25917546
- Fancc (Fanconi anemia, complementation group C): Fancc<tm1Mab>/Fancc<tm1Mab> PMID:9596654
- Gata1 (GATA binding protein 1): Gata1<tm2.1Sho>/Gata1<tm2.1Sho> PMID:9716588
- hem6: hem6/hem6 PMID:18780836
- Hprt1 (hypoxanthine phosphoribosyltransferase 1): Hprt1<tm1(CUX1)Anep>/Hprt1<+> PMID:17018605
- Ifngr1 (interferon gamma receptor 1): Ifngr1<tm1Agt>/Ifngr1<tm1Agt> PMID:18552211
- Jak2 (Janus kinase 2): Jak2<tm1.2Ble>/Jak2<+> PMID:20541703
- Kcnn4 (potassium intermediate/small conductance calcium-activated channel, subfamily N, member 4): Kcnn4<tm1Jemn>/Kcnn4<tm1Jemn> PMID:15347667
- Matk (megakaryocyte-associated tyrosine kinase): Matk<tm1Sor>/Matk<tm1Sor> PMID:16574955
- Mdm2 (MDM2 proto-oncogene): Mdm2<tm1Glo>/Mdm2<tm1Glo> PMID:20362536
- Nfe2 (nuclear factor, erythroid derived 2): Nfe2<tm1Sho>/Nfe2<tm1Sho> PMID:7774011
- Pclaf (PCNA clamp associated factor): Pclaf<tm1.1Lkd>/Pclaf<tm1.1Lkd> PMID:21844206
- Rad50 (RAD50 double strand break repair protein): Rad50<tm1Jpt>/Rad50<tm2Jpt> PMID:16357220
- Spi1 (Spi-1 proto-oncogene): Spi1<tm2.1Dgt>/Spi1<tm2.1Dgt> PMID:15914556
- Spp1 (secreted phosphoprotein 1): Spp1<tm1Blh>/Spp1<tm1Blh> PMID:18174176
- Trp53 (transformation related protein 53): Trp53<tm1Tyj>/Trp53<+> PMID:20362536
- Xpo7 (exportin 7): Xpo7<em1.1Gmkf>/Xpo7<em1.1Gmkf> PMID:35973480
